# Facial erythema

Organism: Homo sapiens
Source: Human Phenotype Ontology gene annotations

Redness of the skin of the face, caused by hyperemia of the capillaries in the lower layers of the skin.

Genes with this phenotype in their diseases (15):
- BLM (BLM RecQ like helicase): Bloom syndrome (OMIM:210900, 1/1)
- RECQL4 (RecQ like helicase 4): Rothmund-Thomson syndrome type 2 (ORPHA:221016, frequent)
- KCNQ2 (potassium voltage-gated channel subfamily Q member 2): KCNQ2-related developmental and epileptic encephalopathy (ORPHA:439218, frequent)
- ADGRE2 (adhesion G protein-coupled receptor E2): autosomal dominant vibratory urticaria (OMIM:125630, 9/9)
- C1QB (complement C1q B chain): C1q Deficiency 2 (OMIM:620321, 1/1)
- LRP1 (LDL receptor related protein 1): Keratosis follicularis spinulosa decalvans (ORPHA:2340, frequent)
- USP8 (ubiquitin specific peptidase 8): ACTH-secreting pituitary adenoma (OMIM:219090)
- ANAPC1 (anaphase promoting complex subunit 1): Rothmund-Thomson syndrome type 1 (ORPHA:221008, frequent)
- RHOH (ras homolog family member H): epidermodysplasia verruciformis, susceptibility to, 4 (OMIM:618307, 1/2)
- PLD4 (phospholipase D family member 4): Systemic Lupus Erythematosus 18 (OMIM:621369, 1/1)
- GJA1 (gap junction protein alpha 1): Autosomal dominant palmoplantar keratoderma and congenital alopecia (ORPHA:1010, occasional)
- GNB2 (G protein subunit beta 2): neurodevelopmental disorder with hypotonia and dysmorphic facies (OMIM:619503, 1/12)
- AIP (AHR interacting HSP90 co-chaperone): ACTH-secreting pituitary adenoma (OMIM:219090)
- SAT1 (spermidine/spermine N1-acetyltransferase 1): Keratosis follicularis spinulosa decalvans (ORPHA:2340, frequent)
- MBTPS2 (membrane bound transcription factor peptidase, site 2): keratosis follicularis spinulosa decalvans, X-linked (OMIM:308800); Keratosis follicularis spinulosa decalvans (ORPHA:2340, frequent)

Identifier: HP:0001041
Synonyms: Blushed cheeks; Blushing; Red face; Red in the face
Parent terms: is a Erythema
